ALPI (Homo sapiens): relations recorded in curated interaction databases

ALPI interacts with ABCB6 (BioGRID) [PMID 33961781]; ABCF2 (BioGRID) [PMID 33961781]; ACTB (IntAct/BioGRID) [PMID 26496610]; AHCY (IntAct) [PMID 28877994]; ALPG (IntAct/BioGRID) [PMID 28514442, 33961781]; ALPP (IntAct/BioGRID) [PMID 28514442, 33961781]; ARF5 (IntAct/BioGRID) [PMID 28514442, 33961781]; ARL2 (IntAct/BioGRID) [PMID 28514442, 33961781]; ARL8A (BioGRID) [PMID 33961781]; ARL8B (IntAct/BioGRID) [PMID 28514442]; ART5 (BioGRID) [PMID 33961781]; AURKB (BioGRID) [PMID 31586073]; BICD1 (HPRD) [PMID 17139249]; BRF1 (BioGRID) [PMID 30413534]; CTTN (IntAct) [PMID 28877994]; DDX19B (IntAct/BioGRID) [PMID 28514442, 33961781]; DHRS7B (BioGRID) [PMID 33961781]; DTYMK (BioGRID) [PMID 33961781]; E2F3 (IntAct) [PMID 22157815]; EIF4A2 (IntAct/BioGRID) [PMID 17353931]; ELAVL1 (BioGRID) [PMID 19322201]; GHITM (BioGRID) [PMID 33961781]; HDAC6 (BioGRID) [PMID 35676659]; HSPB1 (IntAct/BioGRID) [PMID 25277244]; HYAL2 (BioGRID) [PMID 33961781].
ALPI interacts with IRF5 (BioGRID) [PMID 19786094]; JUN (IntAct) [PMID 25609649]; KIF14 (BioGRID) [PMID 31586073]; KIF23 (BioGRID) [PMID 31586073]; KRTAP10-3 (BioGRID) [PMID 25416956]; KRTAP10-8 (IntAct/BioGRID) [PMID 25416956]; KRTAP10-9 (IntAct/BioGRID) [PMID 25416956]; MAP1LC3B (BioGRID) [PMID 29149599]; METTL14 (IntAct/BioGRID) [PMID 29507755]; MINK1 (BioGRID) [PMID 32640226]; MOSPD2 (IntAct) [PMID 29858488]; MTG2 (BioGRID) [PMID 33961781]; NAPA (IntAct) [PMID 28877994]; NAPG (IntAct) [PMID 28877994]; NBR1 (BioGRID) [PMID 33545068]; NFKB1 (IntAct) [PMID 25609649]; NFXL1 (BioGRID) [PMID 33961781]; NOD2 (BioGRID) [PMID 27812135]; NOTCH2NLA (IntAct/BioGRID) [PMID 25416956, 31515488]; NUBPL (BioGRID) [PMID 33961781]; OLFM2 (BioGRID) [PMID 33961781]; PEX3 (BioGRID) [PMID 33961781]; PHGDH (IntAct) [PMID 28877994]; PLEKHA7 (IntAct) [PMID 28877994]; POLD3 (BioGRID) [PMID 33961781].
ALPI interacts with RAB29 (BioGRID) [PMID 33961781]; RAB38 (BioGRID) [PMID 33961781]; RAB39B (IntAct/BioGRID) [PMID 28514442, 33961781]; RDH13 (IntAct/BioGRID) [PMID 28514442, 33961781]; RFC3 (BioGRID) [PMID 33961781]; RFC5 (BioGRID) [PMID 33961781]; RHEB (BioGRID) [PMID 33961781]; RHOG (BioGRID) [PMID 33961781]; RPN1 (IntAct) [PMID 28877994]; RPRD1B (IntAct) [PMID 28877994]; RPSA (IntAct) [PMID 28877994]; RRBP1 (IntAct) [PMID 28877994]; RSPRY1 (IntAct) [PMID 28877994]; RTCA (BioGRID) [PMID 33961781]; SAFB (IntAct) [PMID 28877994]; SCARB2 (IntAct/BioGRID) [PMID 30833792]; SDC4 (IntAct) [PMID 28877994]; SEC13 (IntAct) [PMID 28877994]; SEC23A (IntAct) [PMID 28877994]; SEC23B (IntAct) [PMID 28877994]; SEC24C (IntAct) [PMID 28877994]; SEH1L (IntAct) [PMID 28877994]; SEL1L3 (BioGRID) [PMID 33961781]; SEMA3B (BioGRID) [PMID 33961781]; SEMA7A (IntAct) [PMID 28877994].
ALPI interacts with SEPHS1 (IntAct) [PMID 28877994]; SEPTIN2 (IntAct) [PMID 28877994]; SEPTIN7 (IntAct) [PMID 28877994]; SERPINE1 (BioGRID) [PMID 33961781]; SERPINH1 (IntAct) [PMID 28877994]; SET (IntAct) [PMID 28877994]; SETD1A (IntAct) [PMID 28877994]; SF1 (IntAct) [PMID 28877994]; SFPQ (IntAct) [PMID 28877994]; SFXN2 (BioGRID) [PMID 33961781]; SFXN3 (BioGRID) [PMID 33961781]; SGF29 (IntAct) [PMID 28877994]; SGTA (IntAct) [PMID 28877994]; SH3GL1 (IntAct) [PMID 28877994]; SH3KBP1 (IntAct) [PMID 28877994]; SHKBP1 (IntAct) [PMID 28877994]; SIPA1L3 (IntAct) [PMID 28877994]; SLBP (IntAct) [PMID 28877994]; SLC25A13 (BioGRID) [PMID 33961781]; SLC25A15 (BioGRID) [PMID 33961781]; SLC25A19 (BioGRID) [PMID 33961781]; SLC35E1 (BioGRID) [PMID 33961781]; SMC1A (BioGRID) [PMID 33961781]; SMN1 (IntAct) [PMID 28877994]; SMN2 (IntAct) [PMID 28877994].
ALPI interacts with SMTN (IntAct) [PMID 28877994]; SNRNP70 (IntAct) [PMID 28877994]; SNW1 (IntAct) [PMID 28877994]; SNX9 (IntAct) [PMID 28877994]; SORBS1 (IntAct) [PMID 28877994]; SORBS2 (IntAct) [PMID 28877994]; SPINT1 (IntAct) [PMID 28877994]; SPTAN1 (IntAct) [PMID 28877994]; SPTBN1 (IntAct) [PMID 28877994]; SQSTM1 (IntAct) [PMID 28877994]; SRC (IntAct) [PMID 28877994]; SRRM2 (IntAct) [PMID 28877994]; SRRT (IntAct) [PMID 28877994]; SSR1 (IntAct) [PMID 28877994]; STOML2 (IntAct) [PMID 28877994]; STON2 (IntAct) [PMID 28877994]; TMEM106B (BioGRID) [PMID 33545068]; TMEM263 (BioGRID) [PMID 33961781]; TOR2A (BioGRID) [PMID 33961781]; TUBA1A (BioGRID) [PMID 33961781]; TUBB1 (IntAct/BioGRID) [PMID 28514442, 33961781]; VIRMA (BioGRID) [PMID 29507755]; VMP1 (IntAct/BioGRID) [PMID 30833792].